GO term: histone H2AR3 methyltransferase activity
Species: Canis lupus familiaris
Database: Gene Ontology annotations
Description: Catalysis of the reaction: S-adenosyl-L-methionine + (histone H2A)-arginine (position 3) = S-adenosyl-L-homocysteine + (histone H2A)-N-methyl-arginine (position 3). This reaction is the addition of a methyl group to the arginine residue at position 3 of histone H2A.
Identifier: GO:0070612
Synonyms: histone H2AR3 arginine methyltransferase activity; histone methylase activity (H2A-R3 specific); histone methyltransferase activity (H2A-R3 specific); histone-arginine N-methyltransferase activity (H2A-R3 specific); histone-H2AR3 methyltransferase activity
Parent terms: is a protein-arginine N-methyltransferase activity; is a histone H2A methyltransferase activity
Aspect: molecular function
Evidence codes: IEA electronic annotation

Genes annotated directly (1):
- PRMT6 (protein arginine methyltransferase 6): enables, IEA
